regulation of heart morphogenesis (GO:2000826)
Homo sapiens, miEAA, GO Annotations indirect mature

microRNAs (7):
hsa-miR-20a-3p, hsa-miR-324-5p, hsa-miR-326, hsa-miR-125b-5p, hsa-miR-331-3p, hsa-miR-338-3p, hsa-miR-218-5p
